Gene list: GOBP_REGULATION_OF_INTRACELLULAR_MRNA_LOCALIZATION
Species: Mus musculus
Database: MSigDB 2026.2.Mm, GO biological process
Description: regulation of intracellular mRNA localization
Exact source: GO:1904580

Members (7):
Dhx36, Hnrnpab, Htt, Ppp1r21, Pum2, Zfp36, Zfp36l1
